Organism: Homo sapiens
Source: miEAA, miRWalk GO mature

microRNAs (73):
- hsa-miR-218-5p
- hsa-miR-378a-5p
- hsa-miR-320c
- hsa-miR-122-5p
- hsa-miR-23b-3p
- hsa-miR-181b-5p
- hsa-miR-192-5p
- hsa-miR-149-5p
- hsa-miR-652-3p
- hsa-miR-185-5p
- hsa-miR-769-3p
- hsa-miR-1914-5p
- hsa-miR-100-5p
- hsa-miR-615-3p
- hsa-miR-182-5p
- hsa-miR-125a-3p
- hsa-miR-766-3p
- hsa-miR-769-5p
- hsa-miR-10a-5p
- hsa-miR-16-5p
- hsa-miR-378a-3p
- hsa-miR-125a-5p
- hsa-miR-186-5p
- hsa-miR-505-5p
- hsa-miR-199b-5p
- hsa-miR-93-5p
- hsa-miR-18a-3p
- hsa-miR-93-3p
- hsa-miR-1224-5p
- hsa-miR-1296-5p
- hsa-miR-331-3p
- hsa-miR-26b-5p
- hsa-miR-484
- hsa-miR-940
- hsa-miR-33a-5p
- hsa-miR-125b-5p
- hsa-miR-25-3p
- hsa-miR-30b-3p
- hsa-miR-15b-5p
- hsa-miR-99a-5p
- hsa-miR-1260b
- hsa-miR-26a-5p
- hsa-miR-320a-3p
- hsa-miR-877-3p
- hsa-miR-28-5p
- hsa-miR-1-3p
- hsa-miR-21-5p
- hsa-miR-320b
- hsa-miR-34a-5p
- hsa-miR-221-3p
- hsa-miR-193b-3p
- hsa-miR-375-3p
- hsa-miR-128-3p
- hsa-miR-421
- hsa-miR-148a-3p
- hsa-miR-197-3p
- hsa-miR-598-3p
- hsa-miR-222-3p
- hsa-let-7b-5p
- hsa-miR-625-5p
- hsa-miR-183-5p
- hsa-miR-296-3p
- hsa-miR-92a-3p
- hsa-miR-98-5p
- hsa-miR-155-5p
- hsa-miR-877-5p
- hsa-miR-30a-3p
- hsa-miR-423-3p
- hsa-miR-324-3p
- hsa-miR-215-5p
- hsa-miR-335-5p
- hsa-miR-92b-3p
- hsa-let-7e-5p

microRNA set: GO0006913 nucleocytoplasmic transport
